Transcription factor: TLR8 (toll like receptor 8)
Species: Homo sapiens
Database: TransmiR v3, literature

Activated microRNAs (1):
- hsa-mir-9: PMID 19289835
